HRP1 (Saccharomyces cerevisiae): relations recorded in curated interaction databases

HRP1 interacts with CCR4 (BioGRID) [PMID 21464899]; DSN1 (BioGRID) [PMID 21107429]; GBP2 (IntAct) [PMID 16429126]; IMD2 (IntAct) [PMID 16429126]; NAB2 (IntAct/BioGRID) [PMID 10688190, 11283351, 15894541, 18532879, 18719252, 19840948]; NRP1 (IntAct) [PMID 16429126]; PAB1 (IntAct) [PMID 16429126]; POP2 (BioGRID) [PMID 21464899]; RPL7A (IntAct) [PMID 16429126]; RPS13 (IntAct) [PMID 16429126]; SSA1 (IntAct/BioGRID) [PMID 23217712, 26217697]; TSR1 (IntAct/BioGRID) [PMID 11805826, 16429126].
HRP1 is in a complex with CLP1 (IntAct) [PMID 14681455]; PCF11 (IntAct) [PMID 14681455].